Organism: Arabidopsis thaliana
Source: Plant Cistrome DAP-seq (O'Malley et al. 2016)
Assay: DAP-seq on PCR-amplified, unmethylated leaf genomic DNA
Peaks: 201
Target rule: peak summit from 1,000 bp upstream to 200 bp downstream of the gene start

Genes with a peak near their start (61):
ABCB12, AT1G02360, AT1G07175, AT1G16100, AT1G48070, AT1G48080, AT1G48640, AT1G51790, AT1G51850, AT1G51860, AT1G53635, AT1G55240, AT1G59910, AT1G67635, AT1G70810, AT1G80450, AT2G01010, AT2G01023, AT2G07687, AT2G08986, AT2G29995, AT2G31990, AT2G35910, AT2G40233, AT3G02790,
AT3G09030, AT3G15357, AT3G25030, AT3G59695, AT3G59780, AT4G03460, AT4G16195, AT4G20770, AT4G25580, AT5G10340, AT5G22560, AT5G23340, AT5G24040, AT5G39770, AT5G44470, AT5G47980, AT5G57230, AT5G59260, AT5G65166, ATSAC1B, EMB3137, ESP, HEMA2, HLECRK, LUL3,
NiaP, NIP3;1, POLA2, RTL1, SDH2-3, SQD2, TBL30, TTA1, WAKL4, WAKL6, WAVH2

Regulon: WRKY7 binding targets
Family: WRKY
Product: WRKY DNA-binding protein 7
GEO sample: GSM1925731
